Organism: Arabidopsis thaliana
Source: Gene Ontology annotations
Aspect: cellular component
Evidence codes: IBA biological aspect of ancestor; IEA electronic annotation

Genes annotated directly (3):
- AT1G23465 (Peptidase S24/S26A/S26B/S26C family protein): part of, IBA
- AT1G53530 (Peptidase S24/S26A/S26B/S26C family protein): part of, IBA
- AT3G08980 (Peptidase S24/S26A/S26B/S26C family protein): part of, IEA; IBA

GO term: mitochondrial inner membrane peptidase complex
Protease complex of the mitochondrial inner membrane, consisting of at least two subunits, involved in processing of both nuclear- and mitochondrially-encoded proteins targeted to the intermembrane space.
Identifier: GO:0042720
Synonyms: mitochondrion inner membrane peptidase complex
Parent terms: is a inner mitochondrial membrane protein complex; is a serine-type endopeptidase complex
